Phenotype: abnormal vertebral lamina morphology
Species: Mus musculus
Database: Mouse Genome Informatics, Mammalian Phenotype annotations of single-gene genotypes
Description: any structural anomaly of two broad plates directed dorsomedially from the pedicles; these fuse at the dorsal midline, and complete the dorsal wall of the vertebral foramen
Identifier: MP:0004605
Parent terms: is a abnormal vertebral arch morphology

Genes whose perturbation gives this phenotype (4):
- Mesp2 (mesoderm posterior 2): Mesp2<tm4Ysa>/Mesp2<tm4Ysa> PMID:10932180; Mesp2<tm1Ysa>/Mesp2<tm1Ysa> PMID:9242490
- Psen1 (presenilin 1): Psen1<tm1Hko>/Psen1<tm1Hko> PMID:11262239; Psen1<tm1Shs>/Psen1<tm1Shs> PMID:11262239; Psen1<tm2Psgh>/Psen1<tm2Psgh> PMID:11804702
- Rpl38 (ribosomal protein L38): Rpl38<Rbt>/Rpl38<+> PMID:8995757
- Twsg1 (twisted gastrulation BMP signaling modulator 1): Twsg1<tm1.1Mboc>/Twsg1<tm1.1Mboc> PMID:15013800
